# BL674 (PAF1)

Organism: Homo sapiens
Source: Harmonizome dataset NURSA Protein Complexes
Set type: protein complex
Association: protein-protein complex associations by identification of protein in complex recovered using IP-MS
Measurement: protein complex by immuno-precipitation followed by mass spectrometry

Genes (67):
- NPM1 (nucleophosmin 1)
- RPL29 (ribosomal protein L29)
- RPS2 (ribosomal protein S2)
- PAF1 (PAF1 component of Paf1/RNA polymerase II complex)
- DOCK6 (dedicator of cytokinesis 6)
- TUBB4B (tubulin beta 4B class IVb)
- PKP1 (plakophilin 1)
- POLR2A (RNA polymerase II subunit A)
- CTR9 (CTR9 component of Paf1/RNA polymerase II complex)
- NUP210 (nucleoporin 210)
- RPL19 (ribosomal protein L19)
- HSPA9 (heat shock protein family A (Hsp70) member 9)
- PPP1CA (protein phosphatase 1 catalytic subunit alpha)
- PCBP1 (poly(rC) binding protein 1)
- ELOC (elongin C)
- CCT8 (chaperonin containing TCP1 subunit 8)
- TOP2A (DNA topoisomerase II alpha)
- TOX3 (TOX high mobility group box family member 3)
- HSPA5 (heat shock protein family A (Hsp70) member 5)
- RPL18 (ribosomal protein L18)
- U2AF1 (U2 small nuclear RNA auxiliary factor 1)
- ELOA (elongin A)
- SKIC8 (SKI8 subunit of superkiller complex)
- ACTB (actin beta)
- RPS8 (ribosomal protein S8)
- SRSF1 (serine and arginine rich splicing factor 1)
- SLC32A1 (solute carrier family 32 member 1)
- CCNT1 (cyclin T1)
- RUVBL1 (RuvB like AAA ATPase 1)
- DDX5 (DEAD-box helicase 5)
- PTBP1 (polypyrimidine tract binding protein 1)
- DHX9 (DExH-box helicase 9)
- HNRNPU (heterogeneous nuclear ribonucleoprotein U)
- RPS3A (ribosomal protein S3A)
- PRPF40A (pre-mRNA processing factor 40A)
- VIM (vimentin)
- SUPV3L1 (Suv3 like RNA helicase)
- WDR82 (WD repeat domain 82)
- EIF4A3 (eukaryotic translation initiation factor 4A3)
- TUBA3E (tubulin alpha 3e)
- PPP1CB (protein phosphatase 1 catalytic subunit beta)
- PPP1CC (protein phosphatase 1 catalytic subunit gamma)
- PPP1R10 (protein phosphatase 1 regulatory subunit 10)
- HECTD1 (HECT domain E3 ubiquitin protein ligase 1)
- SNRPA (small nuclear ribonucleoprotein polypeptide A)
- HNRNPC (heterogeneous nuclear ribonucleoprotein C)
- ACTC1 (actin alpha cardiac muscle 1)
- RPL3 (ribosomal protein L3)
- ELOB (elongin B)
- RPL24 (ribosomal protein L24)
- RPLP0 (ribosomal protein lateral stalk subunit P0)
- TUBB (tubulin beta class I)
- RBM25 (RNA binding motif protein 25)
- PUF60 (poly(U) binding splicing factor 60)
- RIF1 (replication timing regulatory factor 1)
- HSPA6 (heat shock protein family A (Hsp70) member 6)
- RPS3 (ribosomal protein S3)
- TARDBP (TAR DNA binding protein)
- RPS13 (ribosomal protein S13)
- TCOF1 (treacle ribosome biogenesis factor 1)
- HERC6 (HECT and RLD domain containing E3 ubiquitin protein ligase family member 6)
- HSPA8 (heat shock protein family A (Hsp70) member 8)
- LEO1 (LEO1 component of Paf1/RNA polymerase II complex)
- EXOSC2 (exosome component 2)
- CDC73 (cell division cycle 73)
- RPS4Y1 (ribosomal protein S4 Y-linked 1)
- HSPA1B (heat shock protein family A (Hsp70) member 1B)
